Organism: Homo sapiens
Source: Enrichr library DisGeNET
Set type: genes associated with a disease
Resource: https://www.disgenet.org

Genes (14):
RFC2, TBL2, CASQ2, GTF2I, ITGB3, CLIP2, ELN, GTF2IRD1, FBLN5, CALCA, FBN1, LIMK1, PDLIM1, BAZ1B

Set: Supravalvular aortic stenosis
